# Fish-eye disease

Organism: Homo sapiens
Source: Enrichr library Rare Diseases AutoRIF ARCHS4 Predictions
Set type: genes associated with a disease
Resource: https://amp.pharm.mssm.edu/geneshot/

Genes (200):
A1CF, A2M, ABCB4, ABCD1, ABCG8, ACAA1, ACADVL, ACOX2, ACP2, ACSL1, ACSM5, ADH1A, ADH6, ADIPOR2, AFM, AGPAT3, AGT, AGXT, AKR1C4, ALB, ALDH4A1, AMBP, ANG, ANGPTL3, ANO6,
AOX1, APOA5, APOC1, APOC2, APOC3, APOC4-APOC2, APOE, APOH, ARG1, ARHGEF10L, ARHGEF11, ASGR2, ASL, ATRN, BAAT, C1S, C2, C3, C4A, C4B, C4BPA, C5, C6, C8A, C8B,
CERS2, CFB, CFHR5, CHMP4B, CLPTM1, CPB2, CTSA, CTSZ, CYP27A1, CYP2C8, CYP2C9, CYP2E1, DPYS, EPHX1, F11, F2, F5, F7, F9, FCGRT, FGA, FGB, FGG, FGL1, FTCD,
FURIN, G6PC1, GAA, GAK, GJB1, GLUD1, GLYCTK, GNS, GRINA, GRN, H6PD, HAO1, HDLBP, HGD, HGFAC, HP, HPD, HPN, HPR, HPX, HSD17B6, IGF2R, IL13RA1, INF2, INHBC,
ISY1-RAB43, ITIH1, ITIH2, ITIH3, ITIH4, KHNYN, KNG1, LAMP1, LDHD, LRP1, MAN2B1, MAOB, MAPKAPK2, MAT1A, MBL2, MGAT1, MGAT4B, MINK1, MLXIPL, MOGS, MST1, MST1P2, MTND4P20, NAGLU, NDST1,
NFE2L1, NOP9, NR1H4, NR1I2, NUCB1, OAF, OGFR, ORM1, ORM2, OSGIN1, P4HB, PAH, PC, PCK2, PCYT2, PLEKHM2, PLG, PNPLA6, POR, PPP6R2, PROC, PRODH2, PSAP, PXDC1, RAB5C,
RBP4, RP5-966M1.6, RRBP1, RXRA, SAA4, SDF4, SDS, SEC16B, SELENOP, SERPINA1, SERPINA4, SERPINC1, SERPIND1, SERPINF1, SERPINF2, SIRPA, SLC12A4, SLC22A1, SLC22A7, SLC2A2, SLC38A10, SLC38A3, SLC39A14, SLC39A7, SLC66A2,
SLCO1B1, SLCO2B1, SPSB1, SQSTM1, TAOK2, TDO2, TF, TFE3, TGOLN2, TJP2, TMBIM1, TMEM127, TMEM63B, TMT1A, TNS3, TOM1, TPCN1, UGT1A4, UGT2B10, UGT2B4, UGT2B7, VTN, WDR81, ZDHHC5, ZSWIM8
